cardiac ventricle development (GO:0003231)
Mus musculus, miEAA, GO Annotations indirect mature

microRNAs (6):
- mmu-miR-693-3p
- mmu-miR-9-5p
- mmu-let-7b-5p
- mmu-miR-3095-5p
- mmu-miR-377-3p
- mmu-miR-1a-3p
